# DNA replication initiation

Organism: Aspergillus nidulans FGSC A4
Source: Gene Ontology annotations
Aspect: biological process
Evidence codes: IBA biological aspect of ancestor; IEA electronic annotation

The process in which DNA-dependent DNA replication is started; it begins when specific sequences, known as origins of replication, are recognized and bound by the origin recognition complex, followed by DNA unwinding.

Genes annotated directly: involved in, IBA (7):
ANIA_07723, ANIA_06896, ANIA_01207, ANIA_07260, ANIA_05892, ANIA_10855, ANIA_10072

Genes annotated directly: involved in, IEA (7):
ANIA_06070, ANIA_10497, ANIA_02491, clf1, ANIA_00228, ANIA_01221, ANIA_03450

Genes annotated directly: involved in, IBA; IEA (8):
ANIA_00260 ANIA_00872 ANIA_04959 ANIA_05676 ANIA_05992 ANIA_07994 psf3 sld2

Further genes annotated to more specific terms (2):
- ANIA_10755 (DNA-directed DNA polymerase alpha catalytic subunit POL1)
- psf1

Identifier: GO:0006270
Synonyms: DNA-dependent DNA replication initiation
Parent terms: is a DNA metabolic process; part of DNA-templated DNA replication
Child terms with annotated genes: cell cycle DNA replication initiation (6)
